# chromatin DNA binding

Organism: Arabidopsis thaliana
Source: Gene Ontology annotations
Aspect: molecular function
Evidence codes: IBA biological aspect of ancestor; IDA direct assay; IEA electronic annotation; IPI physical interaction

Binding to DNA that is assembled into chromatin.

Genes annotated directly (22):
- AT1G15770 (mediator of RNA polymerase II transcription subunit): enables, IEA
- AT1G15772 (mediator of RNA polymerase II transcription subunit): enables, IEA
- AT1G15790 (mediator of RNA polymerase II transcription subunit 15a-like protein): enables, IEA
- AT1G62310 (transcription factor jumonji (jmjC) domain-containing protein): enables, IDA PMID:32445267; IBA
- AT1G63490 (transcription factor jumonji (jmjC) domain-containing protein): enables, IDA PMID:31038749
- AT2G10440 (mediator of RNA polymerase II transcription subunit): enables, IDA PMID:27246098; IEA
- AT2G40620 (Basic-leucine zipper (bZIP) transcription factor family protein): enables, IDA PMID:33430325
- AT2G40630 (Uncharacterized conserved protein (UCP030365)): enables, IDA PMID:35759663
- AT2G42940 (Putative AT-hook DNA-binding family protein): enables, IDA PMID:23394836
- AT4G21660 (proline-rich spliceosome-associated (PSP) family protein): enables, IDA PMID:42049253
- AtRZ-1c (RNA-binding (RRM/RBD/RNP motifs) family protein with retrovirus zinc finger-like domain-containing protein): enables, IDA PMID:26721863
- bZIP52 (basic leucine-zipper 52): enables, IDA PMID:33430325
- CHR23 (homeotic protein regulator): enables, IDA PMID:23062007
- EMB1135 (RING/FYVE/PHD zinc finger superfamily protein): enables, IDA PMID:27680998; IBA
- ETT (Transcriptional factor B3 family protein / auxin-responsive factor AUX/IAA-like protein): enables, IPI with PIN7, PIN3, PIN1, PIN4 PMID:32746499
- IBM1 (Transcription factor jumonji (jmjC) domain-containing protein): enables, IDA PMID:22772985; IBA
- ICK3 (Cyclin-dependent kinase inhibitor family protein): enables, IDA PMID:23426196
- LFY (floral meristem identity control protein LEAFY (LFY)): enables, IDA PMID:18287201
- NRB4 (mediator of RNA polymerase II transcription subunit 15a-like protein): enables, IDA PMID:27246098; IEA
- SRT1 (sirtuin 1): enables, IDA PMID:29107034
- SUVH1 (SU(VAR)3-9 homolog 1): enables, IDA PMID:30589221
- TRO (TRAUCO): enables, IDA PMID:21423667

Genes annotated directly: enables, IBA (18):
AT1G09060, AT1G11950, AT4G00990, AT4G16810, AT4G18900, AT4G18905, AT4G35370, AT5G11680, B160, EMF2, FIS2, HAC1, HAC12, HAC2, HAC4, HAC5, NF-YB11, VRN2

Further genes annotated to more specific terms (5):
- AT1G06760 (winged-helix DNA-binding transcription factor family protein)
- AT2G30620 (winged-helix DNA-binding transcription factor family protein)
- HIS1-3 (histone H1-3)
- HMGA (high mobility group A)
- HON4 (winged-helix DNA-binding transcription factor family protein)

Identifier: GO:0031490
Parent terms: is a DNA binding; is a chromatin binding
Child terms with annotated genes: nucleosomal DNA binding (5)
